Phenotype: male V lineages variant
Species: Caenorhabditis elegans
Database: WormBase phenotype annotations
Description: The descendants of any of the V precursor cells (V1-V6) in male animals, exhibit any variation in developmental programs compared to their counterparts in control animals.
Identifier: WBPhenotype:0000938
Parent terms: is a male specific lineage variant

Genes whose perturbation gives this phenotype (3):
- rnt-1 (Runt-related transcription factor rnt-1): (allele) WB:WBVar00143855
- mab-5 (Homeobox protein mab-5): (allele) WB:WBVar00143853
- ref-1 (Regulator of fusion ref-1): (allele) WBPaper00004710
